Organism: Homo sapiens
Source: Gene Ontology annotations
Aspect: cellular component
Evidence codes: IBA biological aspect of ancestor; IEA electronic annotation; ISS sequence or structural similarity

Genes annotated directly (3):
- DPPA3 (developmental pluripotency associated 3): located in, ISS
- METTL23 (methyltransferase 23, arginine): located in, ISS; IEA
- STPG4 (sperm-tail PG-rich repeat containing 4): is active in, IBA | located in, ISS; IEA

Genes annotated directly: located in, IEA (6):
TET3, AKAP8, RIF1, CCNA2, SLC2A1, TBP

GO term: female pronucleus
The pronucleus originating from the ovum that is being fertilized.
Identifier: GO:0001939
Parent terms: is a pronucleus
